kidney
Sus scrofa, TISSUES (Jensen lab), knowledge channel; confidence from 1 to 5

1: One of a pair of vertebrate organs situated in the body cavity near the spinal column that excrete waste products of metabolism, in humans are bean-shaped organs about 4 1/2 inches (11 1/2 centimeters) long lying behind the peritoneum in a mass of fatty tissue, and consist chiefly of nephrons by which urine is secreted, collected, and discharged into a main cavity whence it is conveyed by the ureter to the bladder. 2: Any of various excretory organs of invertebrate animals.

Identifier: BTO:0000671
Parent terms: is a excretory gland; is a viscus; part of urinary tract; part of urinary system
Child terms with annotated genes: nephron (1); renal cortex (6)
Aspect: BrendaTissueOBO

Genes annotated directly: confidence 4, UniProtKB-RC (50):
ACY1 AKAP10 AOC1 AQP1 ATP1B1 AVPR2 CALCR CASR CRYZ CYP17A1 CYP2D6 DAO DDC DPP4 EDDM3B EDNRB EGF EPO FBP1 FDX1 GALM GATM HNF1B HSPA5 KITLG
LAP3 MIOX MME MYO6 NPL OXTR PDZK1IP1 PIP4K2A PLAU PPIA PPP2CA PRKAR1A PRPSAP2 PSAP PTGR1 RENBP RNH1 RPL29 RSC1A1 SLC22A1 SLC22A2 SLC22A8 SLC5A4 TKFC TNFRSF1A

Further genes annotated to more specific terms (5):
MYO7A, SLC22A6, SLC28A1, DPEP1, ATP6V1A
